abnormal sensory nerve conduction velocity
Homo sapiens, Harmonizome dataset HPO Gene-Disease Associations

Link: http://compbio.charite.de/hpoweb/showterm?id=HP:0040132
Set type: phenotype
Association: gene-phenotype associations by mapping disease genes to disease phenotypes
Measurement: association by data aggregation

Genes (7):
ATXN1 FLVCR1 FXN SACS SLC12A6 SPTLC1 WNK1
